NAD-dependent protein lysine deacylase activity
Sus scrofa, Gene Ontology annotations

Catalysis of the reaction: N6-acyl-L-lysyl-[protein] + NAD+ + H2O = 2''-O-acyl-ADP-D-ribose + nicotinamide + L-lysyl-[protein].

Identifier: GO:0141218
Parent terms: is a acyltransferase activity, transferring groups other than amino-acyl groups; is a catalytic activity, acting on a protein; is a deacylase activity
Child terms with annotated genes: NAD-dependent protein lysine deacetylase activity (7); protein-succinyllysine desuccinylase activity (1); protein-glutaryllysine deglutarylase activity (1)
Aspect: molecular function
Evidence codes: IEA electronic annotation

Genes annotated directly (1):
- SIRT2 (sirtuin 2): enables, IEA

Further genes annotated to more specific terms (6):
- SIRT1 (sirtuin 1)
- SIRT3 (sirtuin 3)
- SIRT4 (sirtuin 4)
- SIRT5 (sirtuin 5)
- SIRT6 (sirtuin 6)
- SIRT7 (sirtuin 7)
